# resistance to chemicals: increased (carbendazim)

Organism: Saccharomyces cerevisiae S288C
Source: Saccharomyces Genome Database phenotype annotations

Genes whose perturbation gives this phenotype (4):
- TUB2 (beta-tubulin): reduction of function, heterozygous diploid PMID:23001566
- SWI6 (transcriptional regulator SWI6): null, classical genetics PMID:23994322
- SWI4 (SBF complex DNA-binding subunit SWI4): null, classical genetics PMID:23994322
- MBP1 (transcription factor MBP1): null, classical genetics PMID:23994322

Parent terms: is a resistance to chemicals: increased
